GeneRIF Biological Term Annotations
Organism: Homo sapiens
Source: Harmonizome
Statements describing functions of genes distilled from biomedical publications

## mir10ab
Genes: MIR10A, MIR10B, TWIST1

## p38b
Genes: ITGB1, PTK2, SRC

## involuting
Genes: ANGPT2, CCNH, CDK7, FLT1, IGF2, TEK

## l37
Genes: BST2, CD4, MDM2, RPL11, RPL37, TP53

## ecsit
ECSIT signalling integrator.  (NCBI Entrez Gene Database, 51295)
Genes: ECSIT, NDUFAF1

## radicular
Genes: CCND1, HPSE, OPRM1, TNFRSF11A, TNFRSF11B, TNFSF11

## hyperglycinemia
An elevated concentration of glycine in the blood. (Human Phenotype Ontology, HP_0002154)
Genes: GCSH, GLDC, LIAS

## refraction
Genes: MMP1, MMP10, MMP2, TGIF1

## hypophosphatasia
OMIM mapping confirmed by DO. [SN]. (Human Disease Ontology, DOID_14213)
Genes: ALPL, FGF23, PHEX

## mxi10
Genes: MXI1, MYCN

## p501s
Genes: SLC45A3, TP63

## intralobar
Genes: WT1, WT2

## sec16s
Genes: SEC16A, SEC16B

## selegiline
Genes: CYP2B6, DFFA, HTT, JUN, MAOB, TPI1

## stx4
syntaxin 4.  (NCBI Entrez Gene Database, 6810)
Genes: NR1H3, STX4

## p200
Genes: CALR, TRIM21

## sss
Genes: ABCB1, FBN1, NEIL2

## follicularis
Genes: MBTPS2, SAT1

## myhc
Genes: MYH1, MYH2, MYH4, MYH7

## ridges
Genes: FGF7, FGFR2, SH3GLB1

## roof
Genes: DSCAM, GDF7, VSX1

## akinesia
Inability to initiate changes in activity or movement and to perform ordinary volitional movements rapidly and easily. (Human Phenotype Ontology, HP_0002304)
Genes: CHRNA1, CHRNB1, CHRND, DOK7, RAPSN

## messages
Genes: AGO1, CNOT8, TSSK1A, TSSK2, TUT1, VEZF1

## phytanic
Genes: AMACR, FFAR1, HACL1, PHYH

## soul
Genes: BCL2L1, HEBP2, MGMT

## dysraphism
Genes: ABCC2, JARID2

## dioxetane
Genes: IDO1, TDO2

## p1p1
Genes: ADAMTS13, IL4, VWF

## pgg2
Genes: PTGS1, PTGS2

## arp2
Genes: ACTR2, PRPF8, WAS, WASF2

